Gene list: GOBP_SKELETAL_MUSCLE_FIBER_DEVELOPMENT
Species: Mus musculus
Database: MSigDB 2026.2.Mm, GO biological process
Description: skeletal muscle fiber development
Exact source: GO:0048741

Members (42):
- Acta1 (actin alpha 1, skeletal muscle)
- Actn3 (actinin alpha 3)
- Ark2n (arkadia (RNF111) N-terminal like PKA signaling regulator 2N)
- Bcl2 (B cell leukemia/lymphoma 2)
- Bin3 (bridging integrator 3)
- Cacna1s (calcium channel, voltage-dependent, L type, alpha 1S subunit)
- Cav2 (caveolin 2)
- Cntnap1 (contactin associated protein-like 1)
- Cntnap2 (contactin associated protein-like 2)
- Col6a1 (collagen, type VI, alpha 1)
- Dner (delta/notch-like EGF repeat containing)
- Fbxo22 (F-box protein 22)
- Gpx1 (glutathione peroxidase 1)
- Hdac4 (histone deacetylase 4)
- Hdac5 (histone deacetylase 5)
- Hdac9 (histone deacetylase 9)
- Homer1 (homer scaffolding protein 1)
- Kel (Kell metallo-endopeptidase)
- Klhl40 (kelch-like 40)
- Large1 (LARGE xylosyl- and glucuronyltransferase 1)
- Lmod3 (leiomodin 3 (fetal))
- Myf5 (myogenic factor 5)
- Myf6 (myogenic factor 6)
- Myod1 (myogenic differentiation 1)
- Myog (myogenin)
- Myorg (myogenesis regulating glycosidase (putative))
- Nfatc3 (nuclear factor of activated T cells, cytoplasmic, calcineurin dependent 3)
- P2rx2 (purinergic receptor P2X, ligand-gated ion channel, 2)
- Plec (plectin)
- Pmp22 (peripheral myelin protein 22)
- Ppp3ca (protein phosphatase 3, catalytic subunit, alpha isoform)
- Ppp3cb (protein phosphatase 3, catalytic subunit, beta isoform)
- Rcan1 (regulator of calcineurin 1)
- Ryr1 (ryanodine receptor 1, skeletal muscle)
- Selenon (selenoprotein N)
- Shox2 (SHOX homeobox 2)
- Ski (ski proto-oncogene)
- Smo (smoothened, frizzled class receptor)
- Spg11 (SPG11, spatacsin vesicle trafficking associated)
- Stac3 (SH3 and cysteine rich domain 3)
- Wnt10b (WNT family member 10B)
- Xk (X-linked Kx blood group antigen, Kell and VPS13A binding protein)
